Organism: Dictyostelium discoideum
Source: Gene Ontology annotations
Aspect: biological process
Evidence codes: IMP mutant phenotype

Genes annotated directly (1):
- lkb1 (CAMKL family protein kinase): involved in, IMP PMID:22020250

GO term: stress-activated protein kinase signaling cascade
The series of molecular signals in which a stress-activated protein kinase (SAPK) cascade relays a signal.
Identifier: GO:0031098
Synonyms: SAPK signaling pathway; SAPK signalling pathway; stress-activated protein kinase signaling pathway; stress-activated protein kinase signalling pathway
Parent terms: is a cellular response to stress; is a intracellular signal transduction
